microRNA set: METRN
Species: Homo sapiens
Database: miEAA, miRTarBase mature

microRNAs (11):
hsa-miR-129-5p, hsa-miR-26b-5p, hsa-miR-3672, hsa-miR-627-5p, hsa-miR-6864-3p, hsa-miR-8055, hsa-miR-8081, hsa-miR-873-3p, hsa-miR-924, hsa-miR-92b-3p, hsa-miR-937-5p
